# ornithine metabolic process

Organism: Macaca mulatta
Source: Gene Ontology annotations
Aspect: biological process
Evidence codes: IEA electronic annotation

The chemical reactions and pathways involving ornithine, an amino acid only rarely found in proteins, but which is important in living organisms as an intermediate in the reactions of the urea cycle and in arginine biosynthesis.

Genes annotated directly (3):
- LOC698302 (ornithine transcarbamylase, mitochondrial-like): involved in, IEA
- SLC25A2 (solute carrier family 25 member 2): involved in, IEA
- OTC (ornithine transcarbamylase): involved in, IEA

Further genes annotated to more specific terms (1):
- ALDH18A1 (aldehyde dehydrogenase 18 family member A1)

Identifier: GO:0006591
Synonyms: ornithine metabolism
Parent terms: is a non-proteinogenic amino acid metabolic process
Child terms with annotated genes: L-ornithine biosynthetic process (1); L-ornithine catabolic process (1)
